Decreased Circulating LDL Cholesterol Level MP:0000183
Mus musculus, Enrichr library MGI Mammalian Phenotype Level 4 2024

Set type: genes associated with a phenotype
Resource: http://www.informatics.jax.org/

Genes (78):
- Abca1 (ATP-binding cassette, sub-family A member 1)
- Abca8b (ATP-binding cassette, sub-family A member 8b)
- Actb (actin, beta)
- Adipor2 (adiponectin receptor 2)
- Agtr2 (angiotensin II receptor, type 2)
- Akap9 (A kinase anchor protein 9)
- Aldh2 (aldehyde dehydrogenase 2, mitochondrial)
- Angptl3 (angiopoietin-like 3)
- Apoa1 (apolipoprotein A-I)
- Apob (apolipoprotein B)
- Apoe (apolipoprotein E)
- Brd7 (bromodomain containing 7)
- C1qtnf2 (C1q and tumor necrosis factor related protein 2)
- Ccdc92 (coiled-coil domain containing 92)
- CRYZL2P-SEC16B
- Cyb561 (cytochrome b-561)
- Dbn1 (drebrin 1)
- Dusp26 (dual specificity phosphatase 26)
- Eif4e3 (eukaryotic translation initiation factor 4E member 3)
- Esco1 (establishment of sister chromatid cohesion N-acetyltransferase 1)
- Fam234b (family with sequence similarity 234, member B)
- Fbf1 (Fas binding factor 1)
- Fmo5 (flavin containing monooxygenase 5)
- Fto (FTO alpha-ketoglutarate dependent dioxygenase)
- Ghr (growth hormone receptor)
- Hells (helicase, lymphoid specific)
- Hif1an (hypoxia-inducible factor 1, alpha subunit inhibitor)
- Hsd11b1 (hydroxysteroid 11-beta dehydrogenase 1)
- Ilrun (inflammation and lipid regulator with UBA-like and NBR1-like domains)
- Kit (Kit proto-oncogene receptor tyrosine kinase)
- LINC01157
- Lpin1 (lipin 1)
- Lpl (lipoprotein lipase)
- Ltbp1 (latent transforming growth factor beta binding protein 1)
- Malrd1 (MAM and LDL receptor class A domain containing 1)
- Mogat2 (monoacylglycerol O-acyltransferase 2)
- Mta1 (metastasis associated 1)
- Mta3 (metastasis associated 3)
- Mtor (mechanistic target of rapamycin kinase)
- Mttp (microsomal triglyceride transfer protein)
- Nr0b2 (nuclear receptor subfamily 0, group B, member 2)
- Nr2c2 (nuclear receptor subfamily 2, group C, member 2)
- Nsun2 (NOL1/NOP2/Sun domain family member 2)
- Optn (optineurin)
- Ostm1 (osteopetrosis associated transmembrane protein 1)
- P2ry13 (purinergic receptor P2Y, G-protein coupled 13)
- Pah (phenylalanine hydroxylase)
- Pcsk9 (proprotein convertase subtilisin/kexin type 9)
- Pex3 (peroxisomal biogenesis factor 3)
- Pla2g12b (phospholipase A2, group XIIB)
- Pon2 (paraoxonase 2)
- Prkab1 (protein kinase, AMP-activated, beta 1 non-catalytic subunit)
- Prkar2b (protein kinase, cAMP dependent regulatory, type II beta)
- Rnf130 (ring finger protein 130)
- SAA3P
- Sar1b (secretion associated Ras related GTPase 1B)
- Sec24a (SEC24 homolog A, COPII coat complex component)
- Setd1a (SET domain containing 1A)
- Sidt2 (SID1 transmembrane family, member 2)
- Slc16a2 (solute carrier family 16 (monocarboxylic acid transporters), member 2)
- Slc25a21 (solute carrier family 25 (mitochondrial oxodicarboxylate carrier), member 21)
- Slc29a3 (solute carrier family 29 (nucleoside transporters), member 3)
- Snx5 (sorting nexin 5)
- Soat2 (sterol O-acyltransferase 2)
- Sptbn1 (spectrin beta, non-erythrocytic 1)
- St18 (suppression of tumorigenicity 18)
- Stard4 (StAR related lipid transfer domain containing 4)
- Tbc1d10a (TBC1 domain family, member 10a)
- Tex261 (testis expressed gene 261)
- THUMPD3-AS1
- Tm6sf2 (transmembrane 6 superfamily member 2)
- Tmem41b (transmembrane protein 41B)
- Trmt10a (tRNA methyltransferase 10A)
- Ube3b (ubiquitin protein ligase E3B)
- Uts2 (urotensin 2)
- Wdr47 (WD repeat domain 47)
- Wdtc1 (WD and tetratricopeptide repeats 1)
- Wrap53 (WD repeat containing, antisense to Trp53)
